# inositol biosynthetic process

Organism: Candida albicans SC5314
Source: Gene Ontology annotations
Aspect: biological process
Evidence codes: IBA biological aspect of ancestor; IGI genetic interaction; IMP mutant phenotype; ISS sequence or structural similarity

The chemical reactions and pathways resulting in the formation of inositol, 1,2,3,4,5,6-cyclohexanehexol, a growth factor for animals and microorganisms.

Genes annotated directly (1):
- INO1 (inositol-3-phosphate synthase): acts upstream of or within, IMP PMID:18268031; IGI with SGD:S000003689 PMID:1872025; ISS PMID:7975896 | involved in, IBA

Identifier: GO:0006021
Synonyms: inositol anabolism; inositol biosynthesis; inositol formation; inositol synthesis; vitamin Bh biosynthesis; vitamin Bh biosynthetic process
Parent terms: is a inositol metabolic process; is a polyol biosynthetic process
